Positive Regulation of Glycoprotein Biosynthetic Process (GO:0010560)
Homo sapiens, Enrichr library GO Biological Process 2026

Set type: genes annotated to a Gene Ontology biological process
Resource: http://www.geneontology.org/

Genes (12):
- CCL19 (C-C motif chemokine ligand 19)
- SOAT1 (sterol O-acyltransferase 1)
- SLC2A10 (solute carrier family 2 member 10)
- CHP1 (calcineurin like EF-hand protein 1)
- IGF1 (insulin like growth factor 1)
- PXYLP1 (2-phosphoxylose phosphatase 1)
- RAMP1 (receptor activity modifying protein 1)
- IL33 (interleukin 33)
- CCL21 (C-C motif chemokine ligand 21)
- RECK (reversion inducing cysteine rich protein with kazal motifs)
- PLCB1 (phospholipase C beta 1)
- ABCA2 (ATP binding cassette subfamily A member 2)
